Leiomyosarcoma Of Uterus
Homo sapiens, Enrichr library GeDiPNet 2023

Set type: genes associated with a disease
Resource: http://gedipnet.bicnirrh.res.in/

Genes (16):
AKT1, APC, AXIN2, BUB1, BUB1B, CTNNB1, DCC, DLC1, EP300, FGFR3, FH, FLCN, NRAS, PIK3CA, SRC, TP53
